Relations of Homo sapiens MED12L in curated interaction databases, through Pathway Commons

MED12L interacts with ACAD11 (BioGRID) [PMID 24981860]; AR (BioGRID) [PMID 19762545]; BCAR1 (BioGRID) [PMID 33001583]; CCNC (IntAct/BioGRID) [PMID 24981860, 26186194, 28514442, 33961781]; CDC5L (IntAct/BioGRID) [PMID 20467437]; CDK19 (IntAct/BioGRID) [PMID 24981860, 26186194, 28514442, 32707033, 33961781]; CDK8 (IntAct/BioGRID) [PMID 24981860, 26186194, 28514442, 29568061, 33961781]; CKS1B (IntAct/BioGRID) [PMID 32296183]; HSPD1 (IntAct/BioGRID) [PMID 30021884]; LAMTOR5 (IntAct/BioGRID) [PMID 23414517]; MAPK9 (IntAct/BioGRID) [PMID 32296183]; MED1 (IntAct/BioGRID) [PMID 24981860, 28514442, 33961781]; MED10 (BioGRID) [PMID 24981860, 33961781]; MED11 (BioGRID) [PMID 24981860, 35271311]; MED12 (BioGRID) [PMID 24981860]; MED13 (BioGRID) [PMID 24981860, 29568061]; MED13L (BioGRID) [PMID 24981860]; MED14 (BioGRID) [PMID 24981860, 35271311]; MED15 (BioGRID) [PMID 24981860]; MED16 (BioGRID) [PMID 24981860]; MED17 (BioGRID) [PMID 24981860, 33961781]; MED18 (IntAct/BioGRID) [PMID 24981860, 28514442, 33961781]; MED19 (IntAct/BioGRID) [PMID 24981860, 26186194, 28514442, 33961781, 35271311]; MED20 (BioGRID) [PMID 24981860, 33961781]; MED21 (IntAct/BioGRID) [PMID 24981860, 28514442, 33961781].
MED12L interacts with MED22 (BioGRID) [PMID 24981860, 33961781]; MED23 (BioGRID) [PMID 24981860, 33961781]; MED24 (BioGRID) [PMID 24981860, 33961781]; MED26 (BioGRID) [PMID 24981860]; MED27 (BioGRID) [PMID 24981860]; MED28 (BioGRID) [PMID 24981860, 33961781, 35271311]; MED29 (BioGRID) [PMID 24981860, 33961781, 35271311]; MED30 (BioGRID) [PMID 24981860]; MED31 (IntAct/BioGRID) [PMID 24981860, 35271311]; MED4 (BioGRID) [PMID 24981860, 33961781, 35271311]; MED6 (BioGRID) [PMID 24981860]; MED7 (IntAct/BioGRID) [PMID 24981860, 26186194, 28514442, 33961781]; MED8 (BioGRID) [PMID 24981860]; MED9 (BioGRID) [PMID 24981860, 35271311]; MSRB3 (IntAct/BioGRID) [PMID 32296183]; MYC (IntAct) [PMID 21150319]; NCAPD2 (BioGRID) [PMID 26344197]; POLR2H (BioGRID) [PMID 24981860]; TLE5 (IntAct/BioGRID) [PMID 32296183]; TRIM25 (BioGRID) [PMID 29117863]; TTC23 (IntAct/BioGRID) [PMID 32296183].